18722011-SuppTable2r
Homo sapiens, Harmonizome dataset GeneSigDB Published Gene Signatures

Study: PMID:18722011
Link: http://genesigdb.org/genesigdb/signaturedetail.jsp?signatureId=18722011-SuppTable2r
Set type: PubMedID
Association: gene-PubMedID associations by PubMedID of publication reporting gene signature
Measurement: association by data aggregation

Genes (59):
RIPOR1, ATXN10, MYH9, MYO5C, MROH7, EMC7, COL1A1, YIPF2, WDTC1, MINDY1, RFPL3, PRELP, SDF4, LARP4B, PMS2P9, NSFL1C, ZDHHC14, TRIM10, C1D, ACRV1, PDZRN3, RIF1, ZC3H14, TBC1D9B, EFR3B,
SNAP25, LGALS14, TBC1D16, LARP1, KDM6B, SMTN, WDR77, SYNJ2, HRG, KRT2, ODAM, SHROOM2, PDGFD, DCTN1, ZDHHC3, SDC1, URB1, DRC11, ESS2, ZNF536, FSCN3, KRT4, PSG6, AFF2, ZMIZ2,
HSPA13, SPAG11B, SAMSN1, PSG9, GRIP2, SERPINF1, RCN3, DOCK6, LGALS8
